# dendritic spine membrane

Organism: Xenopus laevis
Source: Gene Ontology annotations
Aspect: cellular component
Evidence codes: IEA electronic annotation

The portion of the plasma membrane surrounding a dendritic spine.

Genes annotated directly: located in, IEA (9):
atp6ap2.L, atp6ap2.S, dagla.L, dagla.S, gper1.L, gper1.S, shisa9.L, shisa9.S, trpv1.S

Identifier: GO:0032591
Parent terms: is a neuron projection membrane; is a synaptic membrane; part of dendrite membrane; part of dendritic spine
